Organism: Homo sapiens
Source: Harmonizome dataset TISSUES Text-mining Tissue Protein Expression Evidence Scores
Set type: tissue
Association: protein-tissue associations from automated text-mining of biomedical literature
Measurement: association by text-mining

Genes (228):
F2R, HLA-G, CTBS, FBXW8, KCMF1, PSMD8, STK24, PAGE4, PGF, MMP2, CCL14, DENND2B, CIITA, MMP9, PLAC1, FLT1, ESX1, DLX4, MIR210, KRT7, STOX1, CDC123, KIF7, TAF7, HBEGF,
ERP44, CNN3, CXADR, SPTLC3, HLA-E, CCN3, LYPD1, PAPPA2, ADAMTS12, ERVFRD-1, CUL7, PIGF, PRSS8, INSL4, ADAM12, FGF4, ERVW-1, CSH1, MTA3, TIMP1, RXRA, CSH2, PFDN1, TIMP2, SLC30A1,
TGFB1, CXCL14, TCL1A, SLC19A3, ETS2, CDX2, SLC3A2, LGALS1, PROKR1, HLX, SPTLC1, MMP15, LIFR, ITGA7, SWAP70, MAS1, SLC19A2, RFX5, GJA5, TNF, SPTLC2, EBI3, JAG1, HLA-B, FOSL2,
SLC19A1, BEND3, CCN1, LGALS13, EMILIN1, PLIN2, EGFR, TLR10, SLC23A1, SLC30A4, IL22RA1, ERBB4, CASP3, GJA1, CD9, MMP26, ELF5, TFEB, DCTD, GJB3, SMAD2, ESRRB, MRC1, SLC38A1, VEGFA,
LGALS8, KLRD1, KRT18, LGALS7B, AGTR2, HAND1, PYCARD, ANXA5, CHFR, MMP3, HLA-C, APOH, PROK1, DEFA5, SPG7, TERT, PRL, RXFP2, ID2, CDH1, SMAD4, PEG3, PALLD, CCL26, MAPK9,
YAP1, LGALS3, PLXNB1, SPINT1, MNX1, CX3CL1, USH2A, RIPK2, IL1A, SMAD3, ATRX, SERPINE1, PARG, PLAU, SLC38A2, MUC16, ITGB1, CSF2, CXCR1, NEXN, HSPA8, RXFP1, MET, HLA-A, CXCL6,
FOXP3, SNAI2, CGB7, AKT1, CGB5, TLR2, TIMP3, PLK4, SMAD7, CCL24, TFPI2, CGB3, CGB8, ANG, COL18A1, EOMES, IMMT, PRDX2, CDH11, PKD1P6, MIR146A, PEBP1, MMP25, MARS1, TRAC,
PRDX6, KRT1, PRDX1, KDR, CLDN4, PLK1, ITGB8, ITGB6, WEE1, HTRA1, RHAG, ITGB7, PKD1, HSD17B6, TPT1, PGRMC1, MFGE8, ANGPTL4, CALCRL, PI3, CXCL16, PLCG1, NTF4, CDH2, LGALS7,
ITGB4, CLDN7, GJC1, AREG, GDF15, MTOR, S1PR1, ANPEP, ANXA2, HNF1B, CEACAM1, SOCS3, DLL1, AKT2, FABP3, CCL11, GADD45A, MDH2, MDH1, FABP4, KITLG, NGF, TXN, ITGB2, ADM,
EPOR, CCL4, TNFRSF1B

Gene list: trophoblast cell line
